Organism: Homo sapiens
Source: Probes & Drugs

Targets (8):
- HDAC1 (histone deacetylase 1): biochemical pActivity 9.05; cellular pActivity 7.28
- HDAC2 (histone deacetylase 2): cellular pActivity 6.68
- HDAC3 (histone deacetylase 3): cellular pActivity 6.92
- HDAC6 (histone deacetylase 6): biochemical pActivity 6.44; cellular pActivity 6.02
- HDAC7 (histone deacetylase 7): biochemical pActivity 4.77
- HDAC8 (histone deacetylase 8): biochemical pActivity 5.89
- HDAH: biochemical pActivity 4.52
- NCOR2 (nuclear receptor corepressor 2): cellular pActivity 6.92

Compound: PD082343
